# combined oxidative phosphorylation deficiency 4

Organism: Xenopus tropicalis
Source: Alliance of Genome Resources disease annotations
Evidence codes: IEA electronic annotation

A combined oxidative phosphorylation deficiency that has material basis in homozygous or compound heterozygous mutation in the TUFM gene on chromosome 16p11.2.

Associated genes (1):
- tufm (Tu translation elongation factor, mitochondrial): implicated via orthology, IEA based on TUFM (Hsa)

Identifier: DOID:0111494
Synonyms: COMBINED OXIDATIVE PHOSPHORYLATION DEFECT TYPE 4; COXPD4; TUFM-RELATED CONDITION
Parent terms: is a autosomal recessive disease; is a combined oxidative phosphorylation deficiency
